microRNA set: ZNF223
Species: Homo sapiens
Database: miEAA, miRTarBase mature

microRNAs (36):
hsa-miR-4761-3p, hsa-miR-634, hsa-miR-3163, hsa-miR-3121-3p, hsa-miR-372-5p, hsa-miR-491-3p, hsa-miR-616-5p, hsa-miR-5689, hsa-miR-514b-5p, hsa-miR-10a-5p, hsa-miR-7848-3p, hsa-miR-33a-5p, hsa-miR-371b-5p, hsa-miR-599, hsa-miR-4797-5p, hsa-miR-95-5p, hsa-miR-583, hsa-miR-6074, hsa-miR-5003-5p, hsa-miR-3616-3p, hsa-miR-33b-5p, hsa-miR-545-3p, hsa-miR-585-5p, hsa-miR-513c-5p, hsa-miR-101-3p,
hsa-miR-586, hsa-miR-504-5p, hsa-miR-373-5p, hsa-miR-371a-5p, hsa-miR-190a-5p, hsa-miR-582-5p, hsa-miR-3945, hsa-miR-4795-3p, hsa-miR-10b-5p, hsa-miR-190b-5p, hsa-miR-126-5p
